Disease: Influenza A
Species: Homo sapiens
Database: DisGeNET, all sources
UMLS: C2062441
Class: Disease or Syndrome

Score 0.1 to 0.3 (17):
- IFNA1 (interferon alpha 1)
- IFNA13 (interferon alpha 13)
- IFNB1 (interferon beta 1)
- IFNG (interferon gamma)
- IL1B (interleukin 1 beta)
- IL6 (interleukin 6)
- PTPN11 (protein tyrosine phosphatase non-receptor type 11)
- PLAAT4 (phospholipase A and acyltransferase 4)
- SFTPD (surfactant protein D)
- TLR3 (toll like receptor 3)
- TNF (tumor necrosis factor)
- IFITM3 (interferon induced transmembrane protein 3)
- IVNS1ABP (influenza virus NS1A binding protein)
- RIGI (RNA sensor RIG-I)
- ROBO3 (roundabout guidance receptor 3)
- NLRP3 (NLR family pyrin domain containing 3)
- RAB39B (RAB39B, member RAS oncogene family)

Score below 0.1, mostly text-mined (545):
MX1, PBRM1, LSAMP, LAMP3, CXCL8, IL17A, KRT31, PIK3CG, ZMYND10, HLA-A, HLA-C, IL10, PIK3CA, PIK3CB, PIK3CD, SARS1, ANP32A, TLR7, SARS2, IRF3, TRIM25, ACTB, CBLIF, HSPA4, ISG20,
MMP9, CCL2, TLR4, TMPRSS2, TP53, RAB11A, CPSF4, AHR, ANXA1, TSPO, CHRM3, CISH, S1PR1, FPR2, IL2, IL4, IL15, CXCL10, IRF7, MAPK8, EIF2AK2, ROS1, CCL5, SOD1, NR1I2,
IL32, IL24, RIPK3, DUOX2, LZTR1, ERVK-6, IFIH1, MLKL, IFNL1, MIR29A, LINC01672, ERVK-32, ADAR, AKT1, ALB, BST2, DDR1, CASP3, CAT, CD40LG, CD69, CDC25B, CDKN2A, CLK1, CCR5,
SEPTIN1, EGFR, F2R, FGF2, GABPA, CXCL1, PDIA3, GZMB, HCRT, HDAC1, HIF1A, HLA-B, HLA-DRB1, HNRNPA2B1, ICAM1, IFNAR1, IL1A, IL2RA, IL7, IL18, IVD, LGALS1, LGALS3, MBL2, MEFV,
MME, MOV10, MRC1, MYD88, NUCLEOLIN, NFE2L2, PPIA, RBBP6, RPS19, CCL3, CCL4, SMARCA2, SPINT1, ST14, STAT1, VIM, XPO1, CDR3, PRKRA, SOCS3, CCL4L2, CLOCK, ISG15, ZMPSTE24, ANP32B,
MORC3, KPNA6, IL37, IL22, CPVL, RNPC3, ZNF415, VTRNA1-1, SEMA6A, ACE2, GOLPH3, SLC52A2, ZBP1, PWAR1, IFNL2, IFNL3, CCL4L1, VHLL, MIR146A, MYMX, ACP2, ADARB1, GRK2, AHSG, APC,
APCS, KLK3, ARCN1, AREG, BMAL1, ASNS, ATP7A, AZU1, BCL2, BCL2L2, BCL6, CEACAM1, C1QBP, CALCA, CALCR, CAMP, CAV1, CCND3, CCNT1, CD28, CD40, CD44, CD48, CD70, CDK1,
CDC42, CDK9, CHKB, SLC31A1, CREB1, CRK, MAPK14, CSF2, CTNNB1, CYBB, CD55, DAG1, DHX9, DEFA5, DHFR, DIAPH1, DLG1, DMBT1, SARDH, DNMT3B, ATN1, E2F1, EEF1G, EGF, EIF4A1,
EIF4G2, ELF1, MARK2, CTTN, EPS8, ERBB2, ERN1, F2RL1, FABP5, FCGR1A, FCGR1BP, FCGR2A, FCGR3A, FCGR3B, FCN2, FGF7, FGFR1, FGFR4, FLT3, FN1, FOS, FOSB, MTOR, GAST, FUT5,
FUT7, GAD2, GALNS, GALNT3, GAPDH, GATA2, GBP1, GDNF, GLB1, CXCR3, FFAR2, CXCL2, CXCL3, HCL2, HDAC2, HDLBP, CFH, HMBS, HMGB1, HMOX1, HPD, HSP90AA1, DNAJB1, IFI27, IFIT1,
IFNAR2, IGF1, IGH, IL5, CXCR1, ILF3, IRF1, IRF4, IRF5, ITGA1, ITGAX, JUN, JUNB, JUND, KCNN4, KIR2DS5, KIR3DS1, KLRC2, IPO5, LAMP1, LBR, LLGL1, LPO, LTB, LY75,
MAX, MBP, MDM2, MECP2, MMP13, MPL, MT-CO2, MUC5AC, CEACAM6, NEDD8, NEU2, NFKBIL1, GNE, NOS1, NOS2, CNOT4, NT5E, NUP98, P2RX7, PRDX1, SERPINE1, PDB1, PDGFB, PHB1, PLAU,
PLSCR1, PLXNA2, POLD1, PPARG, PRKCD, MAPK1, MAP2K7, PRNP, TMPRSS15, PSMD2, PTGS1, PTGS2, NECTIN2, RAB5A, RAG2, RANBP2, RARA, RELA, RENBP, DPF2, TRIM27, RPL6, RPL28, RTN1, S100A12,
SRL, CCL20, XCL1, SEA, SGTA, ST6GAL1, ST3GAL1, SOAT1, SYT1, TAC1, MAP3K7, TRB, TEP1, TERT, TGFB1, TH, TLR5, TRAF6, UBA1, VASP, VCP, TRPV1, WNT2, XBP1, ZYX,
SLBP, DDX39B, AIMP2, RANBP3, GCM1, API5, SOCS1, BECN1, FADD, IL18R1, KAT2B, VNN2, VNN1, SPHK1, CCNA1, MBD2, MAP3K6, RPS6KA5, ZFYVE9, SLC22A8, GRAP2, NCR1, AIM2, ATG5, GAL3ST1,
PDIA4, NUP155, DCAF1, TRIM14, CASP8AP2, HDAC6, EBI3, TRIM28, PATJ, STAM2, TRIM22, KLF2, IRF9, CFDP1, RBM14, HAX1, KAT5, UBD, SLC35A1, PRPF8, AHSA1, FUT9, SUGT1, CD160, ECD,
NT5C2, KDM1A, SETX, TUT4, SEC14L2, PADI4, APOL2, KLK5, RNF19A, POLDIP2, PHGDH, PABPC1P1, PABPC1, B3GAT1, NAAA, IGHV1-69, DLL1, REM1, SETD2, PYCARD, TBK1, CD274, ICOS, PSAT1, ERVW-1,
CD209, GEMIN4, TRAT1, HEBP1, FOXP3, ANGPTL4, HERC5, BPIFA1, TLR8, IL23A, RAB23, IL17D, MBD3, TLR9, DGCR8, MARCHF5, OTUD4, CASZ1, MARCHF1, RNF31, LYAR, HIF1AN, MYDGF, SPHK2, SH3GLB2,
PARP11, RTN4, KIR2DL5A, MAVS, ARHGAP21, WFDC1, NLRC4, KIF13A, NOD2, DPEP2, DPEP3, RAB17, GORASP1, MARCHF7, WNK1, MPPE1, WNK4, TRAPPC6A, DHX58, PAGR1, NLRX1, HDAC11, MAP3K19, ZC3H12A, MAP1LC3B,
TRIM56, ITCH, NLRC5, POFUT3, MFSD2A, TSLP, IL33, TRIM41, RSAD2, NLRP12, SCGB3A1, SPECC1, GBP5, CTHRC1, BATF2, NMS, EGFLAM, ASZ1, TRIM69, TICAM1, PDIK1L, POFUT4, DNAJB1P1, PGAM5, IL27,
COPD, BTBD8, TMPRSS11A, PRSS57, MIRLET7C, MIRLET7E, MIR125A, MIR132, MIR136, MIR147A, MIR148A, MIR155, MIR181C, MIR192, MIR203A, MIR204, MIR205, MIR21, MIR29C, MIR302A, MIR30C1, MIR30C2, MIR31, MIR34A, MIR34C,
MIR340, KIR2DL5B, MIR193B, SFTPA1, MIR449B, MIR654, SFTPA2, TSL, MIR208B, MIR1275, MIR1249, MIR664A, MIR1290, NRAV, TSPOAP1-AS1, LY75-CD302, RNA5SP141, CST12P, MTCO2P12, LINC02605
